Organism: Nakaseomyces glabratus CBS 138
Source: Gene Ontology annotations
Aspect: molecular function
Evidence codes: IEA electronic annotation

Genes annotated directly (1):
- GCN5: enables, IEA

GO term: histone H3K9 acetyltransferase activity
Catalysis of the reaction: acetyl-CoA + histone H3 L-lysine (position 9) = CoA + histone H3 N6-acetyl-L-lysine (position 9).
Identifier: GO:0043992
Synonyms: histone acetylase activity (H3-K9 specific); histone acetyltransferase activity (H3-K9 specific); histone H3-K9 acetyltransferase activity; histone lysine N-acetyltransferase activity (H3-K9 specific)
Parent terms: is a histone H3 acetyltransferase activity
